microRNA set: Hoxc10
Species: Mus musculus
Database: miEAA, miRTarBase mature

microRNAs (3):
- mmu-miR-129-5p
- mmu-miR-450b-5p
- mmu-miR-511-5p
